# RNA helicase activity

Organism: Caenorhabditis elegans
Source: Gene Ontology annotations
Aspect: molecular function
Evidence codes: IBA biological aspect of ancestor; IDA direct assay; IEA electronic annotation; ISS sequence or structural similarity

Unwinding of an RNA helix, driven by ATP hydrolysis.

Genes annotated directly (9):
- glh-4 (ATP-dependent RNA helicase glh-4): enables, IEA; IBA; ISS PMID:10851135
- vbh-1 (RNA helicase): enables, IEA; IBA; ISS PMID:17868112
- ddx-52 (putative ATP-dependent RNA helicase DDX52): enables, IEA; ISS; IBA
- ddx-15 (Pre-mRNA-splicing factor ATP-dependent RNA helicase ddx-15;RNA helicase): enables, IEA; ISS
- cgh-1 (ATP-dependent RNA helicase cgh-1): enables, IEA; ISS PMID:11546739
- glh-1 (ATP-dependent RNA helicase glh-1): enables, IDA PMID:36070689; IEA; IBA
- smg-2 (Regulator of nonsense transcripts 1): enables, IEA; IBA; ISS PMID:10454541
- mel-46 (ATP-dependent RNA helicase;Helicase C-terminal domain-containing protein): enables, IBA
- pgl-1 (Guanyl-specific ribonuclease pgl-1): enables, IBA

Genes annotated directly: enables, IEA; IBA (32):
B0511.6, C24H12.4, C46F11.4, ddx-10, ddx-17, ddx-19, ddx-27, ddx-46, eif-4A3, F33D11.10, F55F8.2, F57B9.3, glh-2, glh-3, H20J04.4, hel-1, inf-1, laf-1, mog-5, mtr-4, mut-14, rde-12, rha-1, sacy-1, skih-2,
snrp-200, T26G10.1, Y54G11A.3, Y55F3BR.1, Y94H6A.5, ZK512.2, ZK686.2

Genes annotated directly: enables, IEA (10):
- mog-1 (putative pre-mRNA-splicing factor ATP-dependent RNA helicase mog-1)
- ddx-35 (putative ATP-dependent RNA helicase DHX35 homolog)
- C08F8.2 (ATP-dependent RNA helicase SUV3 homolog, mitochondrial)
- znfx-1 (NFX1-type zinc finger-containing protein 1 homolog)
- ddx-23 (putative ATP-dependent RNA helicase DDX23)
- mog-4 (putative pre-mRNA-splicing factor ATP-dependent RNA helicase mog-4)
- ythc-2 (putative ATP-dependent RNA helicase spindle-E)
- rha-2 (Putative ATP-dependent RNA helicase rha-2)
- let-355 (RNA helicase)
- Y52E8A.1 (RNA helicase)

Shown not to apply (1):
- drh-3 (Helicase ATP-binding domain-containing protein): enables, IDA PMID:20529861

Identifier: GO:0003724
Synonyms: ATP-dependent RNA helicase activity
Parent terms: is a helicase activity; is a ATP-dependent activity, acting on RNA; is a catalytic activity, acting on RNA
Child terms with annotated genes: 5'-3' RNA helicase activity (1); 3'-5' RNA helicase activity (1)
